GO term: endodermal cell fate specification
Species: Gallus gallus
Database: Gene Ontology annotations
Description: The cell fate determination process that results in a cell becoming capable of differentiating autonomously into an endoderm cell in an environment that is neutral with respect to the developmental pathway; upon specification, the cell fate can be reversed.
Identifier: GO:0001714
Synonyms: endoderm cell fate specification
Parent terms: is a cell fate specification; part of endodermal cell fate commitment
Aspect: biological process
Evidence codes: IBA biological aspect of ancestor

Genes annotated directly (1):
- EOMES (eomesodermin): involved in, IBA
